Organism: Homo sapiens
Source: Harmonizome dataset Reactome Pathways 2014
Set type: pathway

Genes (118):
- SRD5A3 (steroid 5 alpha-reductase 3)
- ALG8 (ALG8 alpha-1,3-glucosyltransferase)
- PRKCSH (PRKCSH beta subunit of glucosidase II)
- DPM1 (dolichyl-phosphate mannosyltransferase subunit 1, catalytic)
- ALG11 (ALG11 alpha-1,2-mannosyltransferase)
- ST6GALNAC2 (ST6 N-acetylgalactosaminide alpha-2,6-sialyltransferase 2)
- PMM1 (phosphomannomutase 1)
- ST3GAL6 (ST3 beta-galactoside alpha-2,3-sialyltransferase 6)
- ALG14 (ALG14 UDP-N-acetylglucosaminyltransferase subunit)
- SEC23A (SEC23 homolog A, COPII component)
- ST3GAL2 (ST3 beta-galactoside alpha-2,3-sialyltransferase 2)
- CMAS (cytidine monophosphate N-acetylneuraminic acid synthetase)
- SEC24B (SEC24 homolog B, COPII component)
- ST6GAL2 (ST6 beta-galactoside alpha-2,6-sialyltransferase 2)
- SLC17A5 (solute carrier family 17 member 5)
- NPL (N-acetylneuraminate pyruvate lyase)
- ALG10B (ALG10 alpha-1,2-glucosyltransferase B)
- MAGT1 (magnesium transporter 1)
- MGAT3 (beta-1,4-mannosyl-glycoprotein 4-beta-N-acetylglucosaminyltransferase)
- NEU2 (neuraminidase 2)
- GNE (glucosamine (UDP-N-acetyl)-2-epimerase/N-acetylmannosamine kinase)
- MAN2A2 (mannosidase alpha class 2A member 2)
- MPI (mannose phosphate isomerase)
- NANS (N-acetylneuraminate synthase)
- EDEM3 (ER degradation enhancing alpha-mannosidase like protein 3)
- MGAT5 (alpha-1,6-mannosylglycoprotein 6-beta-N-acetylglucosaminyltransferase)
- B4GALT5 (beta-1,4-galactosyltransferase 5)
- PMM2 (phosphomannomutase 2)
- GNPNAT1 (glucosamine-phosphate N-acetyltransferase 1)
- DHDDS (dehydrodolichyl diphosphate synthase subunit)
- PREB (prolactin regulatory element binding)
- UGGT2 (UDP-glucose glycoprotein glucosyltransferase 2)
- MCFD2 (multiple coagulation factor deficiency 2, ER cargo receptor complex subunit)
- ALG1 (ALG1 chitobiosyldiphosphodolichol beta-mannosyltransferase)
- DOLPP1 (dolichyldiphosphatase 1)
- ST3GAL3 (ST3 beta-galactoside alpha-2,3-sialyltransferase 3)
- ST8SIA3 (ST8 alpha-N-acetyl-neuraminide alpha-2,8-sialyltransferase 3)
- MAN1A1 (mannosidase alpha class 1A member 1)
- GFPT2 (glutamine--fructose-6-phosphate transaminase 2)
- ALG13 (ALG13 UDP-N-acetylglucosaminyltransferase subunit)
- MLEC (malectin)
- LMAN1 (lectin, mannose binding 1)
- MAN1B1 (mannosidase alpha class 1B member 1)
- DAD1 (defender against cell death 1)
- ST3GAL5 (ST3 beta-galactoside alpha-2,3-sialyltransferase 5)
- ST6GALNAC3 (ST6 N-acetylgalactosaminide alpha-2,6-sialyltransferase 3)
- UAP1 (UDP-N-acetylglucosamine pyrophosphorylase 1)
- ST8SIA4 (ST8 alpha-N-acetyl-neuraminide alpha-2,8-sialyltransferase 4)
- PGM3 (phosphoglucomutase 3)
- ST6GALNAC5 (ST6 N-acetylgalactosaminide alpha-2,6-sialyltransferase 5)
- ST6GALNAC4 (ST6 N-acetylgalactosaminide alpha-2,6-sialyltransferase 4)
- STT3A (STT3 oligosaccharyltransferase complex catalytic subunit A)
- EDEM1 (ER degradation enhancing alpha-mannosidase like protein 1)
- SEC24A (SEC24 homolog A, COPII component)
- ALG12 (ALG12 alpha-1,6-mannosyltransferase)
- ST3GAL4 (ST3 beta-galactoside alpha-2,3-sialyltransferase 4)
- ALG10 (ALG10 alpha-1,2-glucosyltransferase)
- RFT1 (RFT1 glycolipid translocator homolog)
- SAR1B (secretion associated Ras related GTPase 1B)
- B4GALT2 (beta-1,4-galactosyltransferase 2)
- MANEA (mannosidase endo-alpha)
- DDOST (dolichyl-diphosphooligosaccharide--protein glycosyltransferase non-catalytic subunit)
- ALG2 (ALG2 alpha-1,3/1,6-mannosyltransferase)
- MOGS (mannosyl-oligosaccharide glucosidase)
- ST3GAL1 (ST3 beta-galactoside alpha-2,3-sialyltransferase 1)
- ALG9 (ALG9 alpha-1,2-mannosyltransferase)
- ST8SIA6 (ST8 alpha-N-acetyl-neuraminide alpha-2,8-sialyltransferase 6)
- GANAB (glucosidase II alpha subunit)
- ST8SIA2 (ST8 alpha-N-acetyl-neuraminide alpha-2,8-sialyltransferase 2)
- RPN1 (ribophorin I)
- B4GALT4 (beta-1,4-galactosyltransferase 4)
- ST6GALNAC6 (ST6 N-acetylgalactosaminide alpha-2,6-sialyltransferase 6)
- MGAT2 (alpha-1,6-mannosyl-glycoprotein 2-beta-N-acetylglucosaminyltransferase)
- B4GALT3 (beta-1,4-galactosyltransferase 3)
- SEC31A (SEC31 homolog A, COPII component)
- MAN1C1 (mannosidase alpha class 1C member 1)
- DPAGT1 (dolichyl-phosphate N-acetylglucosaminephosphotransferase 1)
- ST6GAL1 (ST6 beta-galactoside alpha-2,6-sialyltransferase 1)
- CTSA (cathepsin A)
- MAN2A1 (mannosidase alpha class 2A member 1)
- ALG5 (ALG5 dolichyl-phosphate beta-glucosyltransferase)
- GLB1 (galactosidase beta 1)
- ALG6 (ALG6 alpha-1,3-glucosyltransferase)
- DOLK (dolichol kinase)
- NEU4 (neuraminidase 4)
- CALR (calreticulin)
- GMPPB (GDP-mannose pyrophosphorylase B)
- NEU1 (neuraminidase 1)
- MGAT4B (alpha-1,3-mannosyl-glycoprotein 4-beta-N-acetylglucosaminyltransferase B)
- DPM2 (dolichyl-phosphate mannosyltransferase subunit 2, regulatory)
- SLC35A1 (solute carrier family 35 member A1)
- RPN2 (ribophorin II)
- ST8SIA5 (ST8 alpha-N-acetyl-neuraminide alpha-2,8-sialyltransferase 5)
- SEC13 (SEC13 homolog, nuclear pore and COPII component)
- UGGT1 (UDP-glucose glycoprotein glucosyltransferase 1)
- MPDU1 (mannose-P-dolichol utilization defect 1)
- MGAT4A (alpha-1,3-mannosyl-glycoprotein 4-beta-N-acetylglucosaminyltransferase A)
- EDEM2 (ER degradation enhancing alpha-mannosidase like protein 2)
- CANX (calnexin)
- MVD (mevalonate diphosphate decarboxylase)
- MGAT1 (alpha-1,3-mannosyl-glycoprotein 2-beta-N-acetylglucosaminyltransferase)
- GFPT1 (glutamine--fructose-6-phosphate transaminase 1)
- NEU3 (neuraminidase 3)
- PDIA3 (protein disulfide isomerase family A member 3)
- B4GALT1 (beta-1,4-galactosyltransferase 1)
- GMPPA (GDP-mannose pyrophosphorylase A)
- FUT8 (fucosyltransferase 8)
- NANP (N-acetylneuraminic acid phosphatase)
- DPM3 (dolichyl-phosphate mannosyltransferase subunit 3, regulatory)
- B4GALT6 (beta-1,4-galactosyltransferase 6)
- ALG3 (ALG3 alpha-1,3- mannosyltransferase)
- TUSC3 (tumor suppressor candidate 3)
- ST8SIA1 (ST8 alpha-N-acetyl-neuraminide alpha-2,8-sialyltransferase 1)
- SEC24C (SEC24 homolog C, COPII component)
- MGAT4C (MGAT4 family member C)
- SEC24D (SEC24 homolog D, COPII component)
- MAN1A2 (mannosidase alpha class 1A member 2)
- ST6GALNAC1 (ST6 N-acetylgalactosaminide alpha-2,6-sialyltransferase 1)

Set: Defective MAN1B1 causes MRT15
